Organism: Caenorhabditis elegans
Source: Alliance of Genome Resources curated wild-type expression

Genes expressed here (60):
- acr-2 (Acetylcholine receptor subunit beta-type acr-2): (Nematoda Life Stage, immunohistochemistry) PMID:23516296
- ahr-1 (Aryl hydrocarbon receptor protein 1): (Nematoda Life Stage, in situ reporter) PMID:15136141
- ani-1 (Anillin-like protein 1): (Nematoda Life Stage, in situ reporter) PMID:25843030
- ast-1 (Transcription factor ast-1): (Nematoda Life Stage, in situ reporter) PMID:23788625
- cam-1 (Tyrosine-protein kinase receptor cam-1): (Nematoda Life Stage, in situ reporter) PMID:10556063
- ceh-100 (Homeobox domain-containing protein): (L4 larva Ce, expression assay) PMID:32814896
- ceh-14 (LIM/homeobox protein ceh-14): (Nematoda Life Stage, in situ reporter) PMID:33378642
- ceh-18 (Homeobox protein ceh-18;POU domain protein): (L4 larva Ce, in situ reporter) PMID:32814896
- ceh-20 (Homeobox protein ceh-20): (Nematoda Life Stage, in situ reporter) PMID:23788625; (L4 larva Ce, expression assay) PMID:32814896
- ceh-21 (Homeobox protein ceh-21): (L4 larva Ce, in situ reporter) PMID:32814896
- ceh-30 (Homeobox protein ceh-30): (L4 larva Ce, in situ reporter) PMID:32814896
- ceh-31 (Homeobox protein ceh-31): (L4 larva Ce, in situ reporter) PMID:32814896
- ceh-38 (Homeobox protein ceh-38;One cut domain family member): (L4 larva Ce, in situ reporter) PMID:32814896
- ceh-39 (Homeobox protein ceh-39): (L4 larva Ce, in situ reporter) PMID:32814896
- ceh-41 (Homeobox domain-containing protein): (L4 larva Ce, in situ reporter) PMID:32814896
- ceh-43 (Homeobox domain-containing protein;Homeobox protein ceh-43): (L4 larva Ce, in situ reporter) PMID:32814896; (Nematoda Life Stage, in situ reporter) PMID:23788625
- ceh-44 (Homeobox protein cut-like ceh-44): (L4 larva Ce, expression assay) PMID:32814896
- ceh-48 (One cut domain family member): (L4 larva Ce, in situ reporter) PMID:32814896
- ceh-58 (Homeobox domain-containing protein): (L4 larva Ce, expression assay) PMID:32814896
- ceh-74 (Homeobox domain-containing protein): (L4 larva Ce, in situ reporter) PMID:32814896
- ceh-82 (Homeobox domain-containing protein): (L4 larva Ce, in situ reporter) PMID:32814896
- ceh-88 (Homeobox domain-containing protein): (L4 larva Ce, in situ reporter) PMID:32814896
- ceh-89 (Homeodomain-only protein): (L4 larva Ce, expression assay) PMID:32814896
- cho-1 (High-affinity choline transporter 1): (Nematoda Life Stage, in situ reporter) PMID:33378642; (Nematoda Life Stage, in situ reporter) PMID:26705699
- dyc-1 (Dystrophin-like protein 1): (Nematoda Life Stage, in situ reporter) PMID:18094057
- egl-21 (Carboxypeptidase E): (Nematoda Life Stage, in situ reporter) PMID:12657671
- egl-3 (Neuroendocrine convertase 2): (Nematoda Life Stage, immunohistochemistry) PMID:11717360
- egl-6 (G-protein coupled receptors family 1 profile domain-containing protein): (Nematoda Life Stage, in situ reporter) PMID:18806786
- exc-7 (RRM domain-containing protein): (newly molted young adult hermaphrodite Ce, expression assay) PMID:32550450
- flp-12 (FMRF-Like Peptide): (Nematoda Life Stage, in situ reporter) PMID:15236235
- fmi-1 (Cadherin EGF LAG seven-pass G-type receptor fmi-1): (Nematoda Life Stage, in situ reporter) PMID:20876647
- gcy-35 (Guanylate cyclase domain-containing protein;Soluble guanylate cyclase gcy-35): (Nematoda Life Stage, in situ reporter) PMID:15220933; (Nematoda Life Stage, in situ reporter) PMID:15203005; 1 more
- inx-7 (Innexin;Innexin-7): (Nematoda Life Stage, in situ reporter) PMID:19621339
- lad-2 (Ig-like domain-containing protein;Neuroglian): (Nematoda Life Stage, immunohistochemistry) PMID:18195110; (Nematoda Life Stage, in situ reporter) PMID:18195110; 1 more
- lgc-55 (Ligand-Gated ion Channel): (Nematoda Life Stage, in situ reporter) PMID:19477154
- lin-39 (Homeobox protein lin-39): (Nematoda Life Stage, in situ reporter) PMID:35226663; (L4 larva Ce, in situ reporter) PMID:32814896
- mab-5 (Homeobox protein mab-5): (Nematoda Life Stage, in situ reporter) PMID:35226663
- madd-2 (E3 ubiquitin-protein ligase TRIM9): (Nematoda Life Stage, in situ reporter) PMID:20627078
- mec-1 (BPTI/Kunitz inhibitor domain-containing protein;CRE-MEC-1 protein;Papilin): (Nematoda Life Stage, in situ reporter) PMID:15572111
- mig-5 (Segment polarity protein dishevelled homolog mig-5): (Nematoda Life Stage, in situ reporter) PMID:16899238
- mpz-1 (PDZ domain-containing protein): (Nematoda Life Stage, in situ reporter) PMID:16890216
- nck-1 (NCK (Non-Catalytic region of tyrosine Kinase) adaptor protein family): (Nematoda Life Stage, in situ reporter) PMID:21443870
- npr-1 (Neuropeptide receptor npr-1): (Nematoda Life Stage, in situ reporter) PMID:12410311
- pkc-1 (Protein kinase C;Protein kinase C-like 1B): (Nematoda Life Stage, immunohistochemistry) PMID:8132661
- scc-1 (Sister chromatid cohesion protein 1): (Nematoda Life Stage, immunohistochemistry) PMID:12808038
- ser-2 (G-protein coupled receptors family 1 profile domain-containing protein;Tyramine receptor Ser-2): (Nematoda Life Stage, in situ reporter) PMID:14568548; (Nematoda Life Stage, in situ reporter) PMID:19477154
- sprr-2 (Sex peptide receptor-related protein 2): (Nematoda Life Stage, in situ reporter) PMID:30779740
- srab-12 (Serpentine Receptor, class AB (class A-like)): (Nematoda Life Stage, in situ reporter) PMID:15618405
- tyra-3 (G-protein coupled receptors family 1 profile domain-containing protein): (Nematoda Life Stage, in situ reporter) PMID:21412235
- unc-17 (Vesicular acetylcholine transporter unc-17): (Nematoda Life Stage, in situ reporter) PMID:26705699
- unc-2 (Voltage-dependent calcium channel type A subunit alpha-1): (Nematoda Life Stage, in situ reporter) PMID:12878695
- unc-32 (V-type proton ATPase 116 kDa subunit a 1): (Nematoda Life Stage, in situ reporter) PMID:11110798
- unc-36 (Voltage-dependent calcium channel unc-36): (Nematoda Life Stage, in situ reporter) PMID:16838374
- unc-47 (Vesicular GABA transporter): (Nematoda Life Stage, in situ reporter) PMID:27740909; (Nematoda Life Stage, in situ reporter) PMID:23028368
- unc-62 (Homeobox protein unc-62): (L4 larva Ce, in situ reporter) PMID:32814896
- unc-7 (Innexin;Innexin unc-7): (Nematoda Life Stage, in situ reporter) PMID:19621339
- unc-8 (Degenerin unc-8): (Nematoda Life Stage, in situ reporter) PMID:33378642
- unc-86 (Transcription factor unc-86): (Nematoda Life Stage, in situ reporter) PMID:33378642; (Nematoda Life Stage, immunohistochemistry) PMID:2257628; 1 more
- unc-9 (Innexin;Innexin unc-9): (Nematoda Life Stage, in situ reporter) PMID:19621339
- zag-1 (Zinc finger E-box-binding homeobox protein zag-1): (L4 larva Ce, in situ reporter) PMID:32814896

Structure: SDQL
Posterior lateral interneuron, process projects into ring
Identifier: WBbt:0004993
Parent terms: is a posterior lateral left ganglion; is a SDQ
